Gene list: heterotrimeric
Species: Homo sapiens
Database: Harmonizome dataset Phosphosite Textmining Biological Term Annotations
Set type: biological term
Association: protein-biological term associations by occurrence of biological term in abstracts of publications describing phosphosite on protein
Measurement: association by text-mining

Genes (71):
AIRE, AKAP13, AKT1, AKT1S1, ALB, BDKRB2, CACNA1C, CAMK1, CCDC88A, CD247, CDK2, CREB1, EIF2S1, EIF2S3, EIF4EBP1, EIF4G3, ELK1, EPRS1, GAP43, GNA11, GNA15, GNAQ, GNAZ, GNB1, GOLGA2,
KLC1, LAT, LCK, LCP2, LRP6, MAP3K7, MAPK1, MAPK3, MAPT, MTOR, OPRM1, PDC, PDGFRB, PKD1, PLCG1, PPP1R1B, PPP2CA, PPP2R5C, PPP2R5D, PRKAA1, PRKAA2, PRKAB1, PRKAB2, PRKD2, PTGER4,
PTK2, PTK2B, RAD9A, RALA, RAP1GAP2, RASGRF1, RGS10, RGS13, RGS16, RGS18, RGS3, RGS5, RPA2, RPL13A, RPS6, RPS6KB1, SPHK1, TH, TP53, XRCC1, ZAP70
